Organism: Homo sapiens
Source: Enrichr library Rummagene signatures
Set type: gene sets mined from supplementary tables of open-access papers
Resource: https://rummagene.com/

Labelled up (80):
ABCA1 ACOX2 ADAMTS4 AMPD3 APOLD1 ASPM ATAD5 AUNIP BCHE BLM BRCA1 BRCA2 CASP4 CASP5 CBLN4 CDCA8 CEMIP2 CENPF CENPP CEP78 CGAS CHST9 CPAP DLGAP3 EFNB3
ERGIC1 FER1L6 FRMPD1 FZD3 FZD5 GALNT7 GEN1 H2AC18 H2AC19 HNRNPA1 HNRNPA1L2 HNRNPA1L3 IL18R1 JAKMIP3 KBTBD11 KBTBD7 KNL1 LCA5 LPAR2 LRIG3 LRR1 LRRCC1 MBOAT1 MET MINAR1
NEMP1 ODAD1 OTOG P2RX7 PEG10 PRDX1 PTRHD1 RACGAP1 RELL1 RGS10 RGS20 RNF122 RRM1 RTKN2 SLC39A10 SLC40A1 SLF2 SPAG5 SPATA6 SPIB STIL STK33 TLR2 TMEM26 TNFRSF21
TRAF5 TRIM59 XPO1 ZBTB3 ZGRF1

Gene list: PMC8685427-DataSheet9.XLSX-List Of Overlap Results Genes-83 Common Genes In m6A Up And mRNA Down
Study: PMC8685427
